Organism: Danio rerio
Source: Gene Ontology annotations
Aspect: biological process
Evidence codes: IBA biological aspect of ancestor

Genes annotated directly (1):
- kif1ab (kinesin family member 1Ab): involved in, IBA

GO term: retrograde neuronal dense core vesicle transport
The directed movement of neuronal dense core vesicles along axonal microtubules towards the cell body.
Identifier: GO:1990049
Synonyms: retrograde dense core granule trafficking; retrograde dense core granule transport
Parent terms: is a retrograde axonal transport; is a vesicle transport along microtubule; is a dense core granule cytoskeletal transport
